phosphatidylcholine lysophospholipase A1 activity
Caenorhabditis elegans, Gene Ontology annotations

Catalysis of the reaction: a 1-acyl-sn-glycero-3-phosphocholine + H2O = a fatty acid + H+ + sn-glycerol 3-phosphocholine.

Identifier: GO:0004622
Synonyms: phosphatidylcholine lysophospholipase A1-type activity
Parent terms: is a lysophospholipase A1 activity
Aspect: molecular function
Evidence codes: IBA biological aspect of ancestor; IEA electronic annotation

Genes annotated directly (3):
- ath-1 (palmitoyl-protein hydrolase): enables, IBA
- nte-1 (Patatin-like phospholipase domain-containing protein ZK370.4): enables, IEA; IBA
- nte-2 (Putative patatin-like phospholipase domain-containing protein M110.7): enables, IEA; IBA
